# ESR1 (estrogen receptor 1) (part 3 of 12)

Organism: Homo sapiens
Source: UniBind robust binding sites
Method: ChIP-seq peaks with a well-placed motif match, within 1000 bases of a transcription start site; from most of the collection's experiments

Genes with a site, most supported first, continued:
MICOS13, MIR4999, ZNF441, NDUFB7, ENSG00000267594, MPV17L2, TMEM147, TMEM147-AS1, IRF2BP1, MIR3190, DBP, C19orf48P, MYADM, ZNF418, ENSG00000232098, ZNF584, ENSG00000289136, ENSG00000236790, IAH1, ATAD2B, LINC01126, THADA, LRPPRC, ENSG00000288707, AHSA2P,
AAK1, NAGK, AC007881.3, AC104135.1, MRPL19, RETSAT, ELMOD3, TSGA10, LIMS1-AS1, GALNT3, DCAF17, METTL8, ATF2, MIR933, AC096649.1, IFT70B, GULP1, PMS1, ORMDL1, NUCLEOLIN, STK25, NRSN2, SDCBP2-AS1, ATRN, LOC284788,
ZNF341, RPN2, ZNF217, AURKA, CSTF1, ENSG00000215440, RTEL1-TNFRSF6B, USP25, EPCIP-AS1, SETD4, ENSG00000236677, ZBTB21, AGPAT3, ENSG00000231004, ENSG00000289946, RAB36, LOC105372988, TYMP, SYCE3, AC087591.1, ENSG00000228956, MYD88, PRKCD, ENSG00000174840, AC092418.2,
C3orf38, TFG, NFKBIZ, SELENOT, MINDY4B, IQCJ-SCHIP1, GPR160, PRKCI, PSMD2, UVSSA, GRK4, ENSG00000216560, CPEB2, DANCR, MIR4449, NUP54, ENSG00000286074, FAM47E, FAM13A, LINC02945, ELF2, IL15, USP38, USP38-DT, PRMT9,
ARFIP1, TIGD4, RAPGEF2, AC008766.1, ARB2A-DT, RGMB, PURA, APBB3, SLC35A4, TMCO6, PCDHAC1, PCDH1, ENSG00000287630, GEMIN5, STC2, NOP16, HIGD2A, HNRNPH1, GMDS, TDP2, ACOT13, HCG11, TRIM26, PRR3, MDC1,
MICB, C6orf141, EEF1A1, RNGTT, ENSG00000289931, LINC01013, RAET1E, ACAT2, SOD2-OT1, ENSG00000230914, CCDC126, CPVL, FKBP9, MPLKIP, SUGCT, AC211476.2, STYXL1, MDH2, YWHAG, PHTF2, ZNF394, NAMPT, NAMPT-AS1, TMEM168, IMPDH1,
AC009365.4, LUC7L2, NDUFB2, NDUFB2-AS1, MTUS1-DT, LOC105379321, AP3M2, AC103724.3, MYBL1, CSPP1, COPS5, DPY19L4, ENSG00000229140, ZFAT, ENSG00000280326, AC134682.1, CPSF1, AC233992.3, KIFC2, ENSG00000286850, AOPEP, AL157936.1, AL359182.1, POLE3, C9orf43,
AL360268.1, DOLPP1, AL592211.2, LOC128092248, AK8, SPACA9, ENSG00000238058, ARSD, ENSG00000101883, RAP2C-AS1, C1orf159, LINC01134, DNAJC16, GRHL3, ENSG00000224129, XKR8, AL512288.1, SMIM12, PABPC4, CAP1, CITED4, ENSG00000291138, FAF1, EPS15-AS1, SAMD13,
PSMA5, CD160, LIX1L-AS1, RBM8A, ENSG00000280778, ENSG00000289565, S100A11, DUSP23, IER5, ENSG00000289589, ENSG00000229747, ENSG00000223396, AL592114.3, ENSG00000235363, TGFB2, ENSG00000232480, DEGS1, TSNAX, TSNAX-DT, TSNAX-DISC1, ENSG00000287856, DISC1, LYST, ENSG00000227953, AL731533.1,
PHYH, BAMBI, ENSG00000233825, ZNF33A, TFAM, VDAC2, AL133481.1, WAPL-DT, MMRN2, ATAD1, CFL1P1, PYROXD2, STN1, BAG3, WDR11, WDR11-DT, LHPP, AL157888.1, EDRF1-DT, MTG1, GATD1, GATD1-DT, AC068580.1, SMPD1, WEE1,
ENSG00000254957, GALNT18, SVIP, AC006299.1, NR1H3, GANAB, TMEM179B, AP001160.3, CHRM1-AS1, ATL3, PPFIA1, ENSG00000289074, ATG16L2, BARX2, LPCAT3, SLC48A1, ATF1, ESPL1, MYL6B, NACA, SLC35E3, RAB21, PPP1R12A, PPFIA2-AS2, MRPL42,
PGAM1P5, PAH, PWP1, ANKRD13A, PPTC7, PRKAB1, PXN, RPS20P31, CAMKK2, SBNO1-AS1, SBNO1, MIR8072, RILPL1, MIR5188, LATS2, SACS, ENSG00000289827, MTIF3, CAB39L, KPNA3, PABPN1, RNU6-7, MIA2, DNAAF2, GNPNAT1,
NAA30, CATSPERB, MARK3, TRMT61A, ENSG00000260285, ENSG00000279140, PACS2, CRIP1, MTMR10, KLF13, EIF3J, EIF3J-DT, ENSG00000244879, RNU5B-1, AC105020.6, MESD, TTC23, LRRC28, LINS1, ASB7, PERCC1, EEF2KMT, AC008870.3, STX4, NDRG4,
CDH3, ENSG00000279569, MARVELD3, AC009097.2, ATXN1L, GAN, ENSG00000289067, ENSG00000200084, RN7SL105P, ZNF232, PIGL, PLD6, LGALS9, LOC124900402, ORMDL3, JUP, VAT1, MIR6784, ENSG00000267446, ENSG00000263798, ATP5MC1, COX11, STXBP4, TEX2, LINC02097,
KCTD2, ATP5PD, LINC01978, AC110285.5, ASPSCR1, GPS1, FASN, AP001178.1, AP001025.1, RMC1, KCTD1, ENSG00000280406, AC011511.3, MIR638, ZNF844, ENSG00000196826, ZNF564, GTPBP3, ENSG00000269303, SYNE4, ZNF566, ZNF566-AS1, TMEM91, SNRPD2, BCL2L12,
IRF3, MED25, JOSD2, RDH13, PPP6R1, ZNF787, ZNF256, MZF1, KLF11, KCNF1, DDX1, RDH14, ADGRF3, EIF2B4, ENSG00000227028, C2orf42, DOK1, TMEM150A, ZNF2, ENSG00000289685, AC012307.1, SEMA4C, GCC2-AS1, SLC35F5, KIF5C,
LOC105373757, PRKRA, ITPRID2, GLS, HECW2, BOLL, METTL21A, D2HGDH, AC114730.1, ENSG00000232528, XRN2, AL117332.1, ENSG00000234832, ENSG00000237662, LOC124904890, ENSG00000289872, RBL1, AL136172.1, MROH8, ZHX3, CHD6, DPM1, MOCS3, AL357033.1, CRYZL1,
RCAN1, WDR4, DIP2A, PPM1F, CRBN, SETD5, TMEM40, RASSF1, RASSF1-AS1, AC116036.2, FRMD4B, LOC124900556, ENSG00000276763, ZBTB20, AC026341.1, ENSG00000288896, HEG1, FAM86HP, NME9, MRPS22, AC117383.1, SIAH2, AC092944.1, MFSD1, AC080013.5,
VWA5B2, NCBP2, NCBP2AS2, NOP14, MRFAP1L2, LINC02482, TBC1D14, SRD5A3-AS1, PAICS, PPAT, RPL7AP26, PDLIM5, EIF4E, AP1AR, ENSG00000260526, SERF1AP1, ENSG00000196951, NR3C2, SH3D19, PAIP1, DEPDC1B, DIMT1, AK6, RAD17, TAF9,
LINC02240, GRAMD2B, FSTL4, VDAC1, AC008608.2, JADE2, EGR1, MIR6831, VTRNA1-2, TCERG1, FGF18, HIVEP1, HCG20, B3GALT4, TTBK1, GTPBP2, VEGFA, ENSG00000225730, GSTA4, RN7SK, GCLC, BAG2, ENSG00000226803, HMGN3, SYNCRIP,
PNRC1, FAXC, CCNC, DDO, CCDC28A, CCDC28A-AS1, PHACTR2, STXBP5-AS1, ENSG00000249141, PSMG3, PSMG3-AS1, RADIL, RNF216P1, ZNRF2, NT5C3A, MYO1G, LOC441239, BCL7B, PTPN12, TMEM60, SEMA3E, SERPINE1, IFT22, RNA5SP239, HILPDA,
HILPDA-AS1, ENSG00000273184, ATP6V1F, CYREN, ESYT2, MTMR9, AF131216.4, ENSG00000279271, ENSG00000280453, KCTD9, CDCA2, PLAT, THAP1, ENSG00000286837, HGSNAT, EYA1, LOC124901966, ENSG00000246263, LRP12, TRPS1, NSMCE2, NDRG1, ENSG00000289405, EXOSC4, AC109322.1,
ENSG00000290230, AL161449.2, BNC2, TLN1, NTRK2, NAA35, NOL8, BICD2, KIF12, ADGRD2, PTRH1, ENG, CIZ1, GLE1, AL161785.2, MED27, REXO4, TRAF2, MIR4479, ENSG00000148362, PIR, EIF2S3, ENSG00000289068, ENSG00000229946, RAB9B,
WDR44, NKAPP1, AIFM1, AL139234.1, SAMD11, PANK4, ESPN, CENPS, CENPS-CORT, AL139424.1, DFFA, RNU5E-1, AL021155.5, BX284668.6, ENSG00000290122, ALDH4A1, ID3, RCAN3, SRRM1, CLIC4, GPBP1L1, RAD54L, EPS15, ACADM, ZNF644,
PALMD, TMEM167B, TMEM167B-DT, WDR77, ATP5PB, TENT5C, SEC22B, LOC128071544, GABPB2, C2CD4D, MEX3A, MEF2D, PBX1, COP1, ENSG00000236021, ANGPTL1, CEP350, AL353708.1, YOD1, SDE2, ENSG00000289341, JMJD4, LOC124904559, AL359764.2, NET1,
DHTKD1, RNU4ATAC6P, AL138760.1, DDX50, ENSG00000226659, MORN4, SLC25A28, ENSG00000260475, FGF8, HABP2, TRUB1, ENSG00000250644, OSBPL5, RASSF10, ENSG00000254670, LOC101929918, LRP4-AS1, ACP2, MARK2, RBM4B, RELT, RSF1, AAMDC, INTS4, RDX,
DLAT, USP2-AS1, VSIG2, CDON, CCDC77, AC125494.3, MIR200CHG, PLBD1, PLBD1-AS1, ENSG00000255892, ETNK1, ETNK1-DT, AC004466.1, ENSG00000258017, TUBA1B, AQP5, LARP4, SLC61A1, TMBIM4, ENSG00000228144, PAWR, ENSG00000242850, SNRPF, SNRPF-DT, CFAP54,
AC010205.1, GLT8D2, RIC8B, ENSG00000257545, ENSG00000280426, PRKAB1-AS1, SLC15A4, LINC02361, ZNF268, LNX2, CCDC122, LACC1, COG3, NUDT15, AL136301.1, DLEU2, DOCK9, BCL2L2-PABPN1, IPO4, AL136295.17, ADCY4, EAPP, ARF6, LOC102723604, GNPNAT1-DT,
GMFB, MTHFD1, FNTB, EIF1AXP2, CCDC196, ATP6V1D, EIF2S1, GALNT16, AL359317.1, PTGR2, ENSG00000258653, SERPINA11, ENSG00000258560, IGHEP1, SLC12A6, SERF2, AC018904.2, MINDY2, MINDY2-DT, AC103740.2, CSNK1G1, SNAPC5, ENSG00000259215, HMG20A, ENSG00000259555,
SNHG21, AC105339.6, AKAP13, RAB11FIP3, RNPS1, KCTD5, ENSG00000279901, ZNF213, IFT38, SYT17, SMG1P3, ENSG00000205534, ENSG00000279583, MAZ, DCTPP1, VKORC1, ENSG00000255439, ENSG00000280163, SLC12A4, ENSG00000279412, MLKL, CPHXL, MVD, SNAI3-AS1, MIR212,
MIR132, USP43, AC118755.2, UBB, TVP23B, NOS2, PHF12, PSMD11, EZH1, KPNB1-DT, AC018521.2, SCPEP1, ENSG00000290039, AC091271.1, TBC1D3P2, TACO1, CEP112, CPSF4L, HID1, UNK, TRIM65, AC087289.2, ESCO1, SS18, MADCAM1,
LRG1, ENSG00000267385, PNPLA6, TYK2, SMARCA4, RN7SL192P, MIR1199, MAP1S, REX1BD, ZNF486, FXYD5, ZNF420, AC010632.1, ZNF570, ZNF569, ZNF546, KCNN4, ZNF283, GEMIN7, VASP, QPCTL, ZNF766, SBK2, ZNF530, ZNF211,
LINC00954, ENSG00000223734, SLC35F6, SUPT7L, SLC4A1AP, BABAM2, RBKS, GALM, KCNG3, C1GALT1C1L, SOCS5, ENSG00000222005, AC068725.1, LOC107985767, ENSG00000289855, MXD1, SLC4A5, REV1, SULT1C4, DBI, C2orf76, TMEM177, EPC2, ARL6IP6, PRPF40A,
RBMS1, DHRS9, ENSG00000227180, WIPF1, SF3B1, PARD3B, IGFBP2, EPHA4, ENSG00000279015, ENSG00000183022, AC012076.1, IFT54, AC093585.1, MTERF4, ENSG00000289253, PASK, PPP1R7, ENSG00000289555, THAP4, ING5, SNX5, MGME1, LINC00652, LCDR, SLC35H1,
LOC124904917, PELATON, PMEPA1, NKILA, FNDC11, ENSG00000289421, CABIN1, OSBP2, SGSM3, TOB2, ENSG00000289841, MOV10L1, TRABD, SETMAR, RPUSD3, NGLY1, SACM1L, ENSG00000230530, NICN1, ENSG00000283189, MON1A, WDR82, SPCS1, MAGI1, AC114401.1,
UMPS, ENSG00000288713, HMCES, AC137695.3, NCK1, NCK1-DT, TFDP2, PLS1, ENSG00000240216, ENSG00000289005, MBNL1, MBNL1-AS1, NMD3, CCDC50, LINC02028, LOC102724877, HTT, KLF17P2, ARAP2, ARAP2-AS1, RNU7-11P, OCIAD2, UGT2B7, FAM47E-STBD1, RNU6-145P,
HNRNPDL, COQ2, AC019131.1, PPP3CA, PPA2, LARP1B, PGRMC2, OTUD4, MIR4799, ANKRD37, ENSG00000248925, PDCD6, PDCD6-AHRR, AC034223.1, CCNO, MTREX, DHX29, TRIM23, TRAPPC13, SHLD3, HMGCR, AC008897.2, AC009126.1, RGMB-AS1, ENSG00000272523,
ENSG00000289260, MAN2A1, ENSG00000288758, LINC02900, UBE2D2, IK, NDUFA2, MIR3655, CSNK1A1, RPS14, LOC105377730, BNIP1, ENSG00000253172, MAPK9, TRIM52, ENSG00000248275, RIPK1, PHACTR1, AL121944.1, MICA, MICB-DT, NEU1, ZFAND3, GNMT, CYP39A1,
SLC25A27, NT5E, ENSG00000218561, ASCC3, ENSG00000260000, SNX3, ENSG00000286562, AL355881.1, ENSG00000285991, ENSG00000287656, ZNF12, PLEKHA8, PPIA, ENSG00000289015, POM121C, ENSG00000242073, LINC03009, CDK6, ALKBH4, LRWD1, MDFIC, MEST, ENSG00000277269, AC083862.3, FMC1,
FMC1-LUC7L2, ZNF467, GSR, ENSG00000276418, RBM12B-AS1, SDC2, RRM2B, DSCC1, PTP4A3, ARHGAP39, ZNF252P-AS1, ZNF252P, PRUNE2, TLE1-DT, ENSG00000213761, ANKS6, NR4A3, TXN, SLC31A2, ATP6V1G1, RPL35, LRSAM1, RPL12, LRRC8A, KYAT1,
GTF3C5, LOC105376306, SURF4, LINC02247, SNORA17B, DNAAF6, NUP62CL, RNF113A, NDUFA1, EOLA1, NSDHL, DNASE1L1, WASH6P, INTS11, CPTP, C1orf174, GPR157, CASP9, AL355994.3, ENSG00000285959, CNKSR1, ENSG00000290006, STX12, AL020997.2, ZMPSTE24,
ENSG00000259943, NFYC, DPH2, ATP6V0B, ENSG00000285649, TMEM53, ARMH1, RNU5F-1, NRDC, GADD45A, KRT18P57, SLC22A15, CIART, ENSG00000289041, SELENBP1, RIT1, TMEM79, TMCO1, FIRRM, METTL18, ENSG00000285847, ENSG00000286378, BTG2, BTG2-DT, NSL1,
TATDN3, ENSG00000231529, MTARC2, ENSG00000270598, H2AC25, H2BC26, AGT, TRIM67, ZNF672, GATA3-AS1, SEPHS1, ENSG00000289585, LOC105376429, THNSL1, ZNF438, RHOBTB1, CCAR1, LRRC20, ZSWIM8, PRXL2A, KIF11, ARHGAP19, ARHGAP19-SLIT1, BTRC, OAT,
RIC8A, MMP26, TRIM6, SWAP70, EIF4G2, C11orf58, ELF5, SYT7, SNHG1, SNORD25, SNORD26, BANF1, EIF1AD, SF3B2, MRPL11, AP001885.2, GDPD5, LOC100420680, ENSG00000270868, DYNC2H1, SIK3, AP000936.1, BACE1-AS, C2CD2L, SORL1,
ITFG2, ENSG00000258325, GABARAPL1, RASSF8, RASSF8-AS1, AC084824.4, TMEM117, RPAP3, ENSG00000257433, BIN2, DNAJC14, TMEM198B, ENSG00000144785, CNPY2, ENSG00000243024, TBK1, LINC02420, PPP1R12A-AS1, ENSG00000139323, POLR3B, HECTD4, PEBP1, COQ5, RNF34, PITPNM2,
AC138466.1, ENSG00000279704, IL17D, AL161772.1, XPO4, MIPEP, PCOTH, LINC01053, NAXD, NAXD-AS1, IRF9, DTD2, ENSG00000203546, PNN, PNN-AS1, MAP4K5, ATL1, ESR2, SLC8A3, ZNF410, ENSG00000288762, BEGAIN, MEG3, ENSG00000257341, FAN1,
ANP32AP1, ENSG00000279537, SECISBP2L, TMOD2, ENSG00000280362, PARP16, MIR4512, C15orf61, IQCH-AS1, FAM219B, PRMT2IP, AC104758.2, IDH3A, RPL18P11, ENSG00000290426, MESP2, MIR3174, ADAMTS17, PIGQ, FBXL16, TBC1D24, ENSG00000215154, LOC652276, ZNF200, ALG1,
AC012178.1, ENSG00000261617, DCUN1D3, CLN3, ENSG00000261832, RABEP2, SPNS1, ENSG00000261067, MT2A, USB1, ZNF319, THAP11, CDH3-AS1, TMEM231, WWOX-AS1, ENSG00000279021, ENSG00000268804, ENSG00000197912, WDR81, TMEM102, CHRNB1, ENSG00000288929, TTC19, ZSWIM7, GID4,
ATPAF2, NLK, MRM1, RARA, KAT7, ENSG00000262408, LOC107985020, AC005972.3, ENSG00000290793, JPT1, BIRC5, ENSG00000290024, AC127496.5, FSCN2, CCDC57, LDLRAD4, AC015878.2, KATNAL2, TXNL1, AC016229.1, POLR2E, ADAT3, FUT6, ACER1, ZNF627,
ZNF700, ENSG00000267179, ENSG00000230310, CYP4F12, ENSG00000288837, U2AF1L4, ENSG00000188223, PSENEN, ENSG00000267120, ZNF461, ATP1A3, ENSG00000285505, ENSG00000213904, NPAS1, ENSG00000267895, ZNF460-AS1, ZNF460, ZNF416, ZNF551, ENSG00000269026, ENSG00000290112, ASAP2, YWHAQ, AC104794.3, RNA5SP85,
GACAT3, RAD51AP2, LAPTM4A, CIMIP2C, MEMO1, MAP4K3, MAP4K3-DT, PPP1R21, ENSG00000272663, LINC02245, PNO1, DNAAF10, ENSG00000289615, ALMS1, ENSG00000285068, ENSG00000204872, TET3, DCTN1, IMMT, AC009309.1, NPAS2, ANAPC1, PAX8, LINC01101, SAP130,
RAB6C-AS1, GRB14, COBLL1, PJVK, STAT4, CCDC150, ENSG00000282836, ORC2, ENSG00000183308, TUBA4B, AC079834.2, KCNJ13, ASB1, AC016999.1, MKKS, RAB5IF, ACOT8, ZSWIM3, ZNF831, YTHDF1, AP001172.2, ATP5PO, ABCG1, PCBP3, TOP3B,
ENSG00000254308, SLC2A11, AP000350.5, TAB1, Z97192.1, AC092053.2, SEC22C, SLC25A20, RPL29, ENSG00000173366, AC135507.1, THOC7, SLC41A3, MCM2, ENSG00000206417, LINC02029, GFM1, GOLIM4, RGS12, ACOX3, CRACD, ENSG00000283156, ENSG00000290817, LINC02380, ENSG00000227725,
UGT2B11, THAP9, THAP9-AS1, TRMT10A, ENSG00000289243, ENSG00000145391, ELMOD2, SMAD1, AC093599.1, ENSG00000280140, ENSG00000198948, ACSL1, ENSG00000225138, AC122719.3, RETREG1-AS1, RAD1, BRIX1, GHR, CCNO-DT, IL6ST, NDUFB4P2, CMC1P2, ENSG00000275646, ENSG00000270612, ELOVL2,
ELOVL2-AS1, ABT1, ZNF184, AL021918.5, AL645939.5, C2, ZFAND3-DT, CCND3, ENSG00000220614, AL136131.3, HSP90AB1, ENSG00000236164, LOC124901509, ORC3, RARS2, ENSG00000280277, LINC02541, NKAIN2, RPL21P67, SGK1, SLC35D3, AL050338.1, SHPRH, RAB32, TAB2,
DCPH1, SCAF8, FAM120B, NUP42, ENSG00000288962, LINC02981, NUDCD3, CLDN12, ENSG00000273299, SYPL1, KDM7A, GSTK1, ENSG00000286171, AC073140.2, KRABD3, INSIG1, INSIG1-DT, AC069185.1, PDLIM2, TNFRSF10B-AS1, TNFRSF10B, PTK2B, CLU, LINC03042, PLEKHA2,
KAT6A, ENSG00000226301, RRS1, RRS1-DT, ENSG00000253912, LOC101927245, NUDCD1, ENY2, MED30, DERL1, ATAD2, WASHC5, AC083843.2, PTK2, SLURP2, MAF1, RFX3, ENSG00000232104, ENSG00000288963, JAK2, PLGRKT, FOCAD-AS1, IFT74, PLAA, UBAP2,
ENSG00000288949, SIGMAR1, RUSC2, ENSG00000290645, IPPK, TSTD2, NCBP1, ABCA1, ENSG00000227482, SETX, RALGDS, STKLD1, BRD3, UBAC1, FBXW5, ENTPD2, TXLNG, ENSG00000222736, TCEAL1, NCBP2L, LONRF3, CETN2, ISG15, AURKAIP1, PARK7,
PEX14, TMEM51, TMEM51-AS1, MACO1, SNHG12, SNORA16A, GMEB1, LDC1P, AGO4, THRAP3, ENSG00000272145, PTPRF, ERI3, ZSWIM5, ENSG00000233203, TMED5, CCDC18, LRIG2, LRIG2-DT, PHTF1, TENT5C-DT, RNVU1-2A, H2AC21, FALEC, PSMB4,
MSTO1, SMG5, NECTIN4, ATF6, ATF6-DT, MIR4654, CRYZL2P, CAMSAP2, ENSG00000229652, RASSF5, RNU6-1008P, SRP9, ARF1, AL160408.5, ENSG00000272195, ZNF692, ZNF692-DT, KLF6, ENSG00000288755, GATA3, ENSG00000289920, MLLT10, ITGB1, ITGB1-DT, MIR4683,
ENSG00000287528, CISD1, LOC107984236, MYPN, STOX1, AC073389.1, ANKRD22, KIF20B, AL157400.3, BLNK, ACSL5, TCF7L2, CCDC186, MIR2110, LOC124906938, HRAS, NUP98, PGAP2, RHOG, TRIM6-TRIM34, ZNF143, ZNF143-AS1, LOC101928053, MIR6124, F2,
CSTPP1, MTCH2, TIMM10, OSBP, STX3, PRPF19, ENSG00000257052, KAT5, SART1, NDUFV1, NDUFV1-DT, IGHMBP2, MRPL21, MIR326, ENSG00000288789, CCDC82, YAP1, AP004609.1, GRIK4, ENSG00000289223, ENSG00000256540, ENSG00000250166, C2CD5, GXYLT1, AQP5-AS1,
TARBP2, AC023509.3, COQ10A, CYP27B1, LRIG3, AC135279.4, VEZT, FGD6, PTPN11, AC125603.3, ANAPC5, KNTC1, SNRNP35, ENSG00000280354, ZNF84, ZNF84-DT, ZNF140, MIPEPP3, LOC101928764, ENSG00000232117, HSPH1, AL139383.1, ALG5, DGKH, AL161421.1,
PCCA, ENSG00000274605, BIVM, TUBGCP3, SPTSSA, LRFN5, RN7SL2, ENSG00000282885, FRMD6, RTRAF, HSPA2, PIGH, COX16, ADAM21, SYNJ2BP, SYNJ2BP-COX16, LINC02288, ZDHHC22, GSTZ1, UBR7, GON7, PAPOLA, ENSG00000260806, SETD3, EIF5,
ENSG00000291313, BUB1B, CHST14, SPG21, SMAD6, AC026992.1, ENSG00000259191, MAN2C1, ENSG00000260274, SH2D7, ZNF592, MIR7706, ENSG00000258754, UQCC4, CLCN7, AC106820.4, LINC00921, ENSG00000290183, TRAP1, DNAJA3, NAGPA, ENSG00000262703, NDE1, ARL6IP1, ENSG00000260342,
REXO5, METTL9, TUFM, NFATC2IP, TAOK2, BCKDK, GPT2, AC012325.1, CDH5, CMTM4, NFATC3, ZFP1, CFDP1, AC009163.7, DUXB, MPHOSPH6, ENSG00000261029, GINS2, FBXO31, CRK, PAFAH1B1, MED31, C17orf100, EIF4A1, ENSG00000288748,
CFAP52, ALDH3A1, SPECC1-DT, ENSG00000233098, ERAL1, MIR193A, AC003101.2, MIR4734, AC006449.6, CDK12, KRT9, CAVIN1, PLEKHH3, DHX8, FAM117A, SUPT4H1, LOC105274304, BAIAP2, MCRIP1, RNMT, MIMS1, TTC39C-AS1, POLI, ENSG00000277324, RFX2,
KHSRP, AC011472.3, DHPS, ENSG00000285589, DDX49, GMIP, ZNF430, ENSG00000289378, SARS2, PPP5D1P, NAPA, SNRNP70, POLD1, LOC105372441, ZNF432, AC011468.5, PPP2R1A, ZNF524, ZNF550, TPRG1LP1, RPS5, MIR4754, TRAPPC12, LINC01954, RNU2-13P,
SLC5A6, ATRAID, NRBP1, HEATR5B, GPATCH11, GEMIN6, SPTBN1, XPO1, PELI1, NFU1, ANXA4, ATP6V1B1, TEX261, ENSG00000258881, MRPL53, SH2D6, STARD7, ENSG00000204685, UXS1, BCL2L11, CCNT2, ENSG00000224043, ENSG00000228837, MIR6888, MIR4785,
FIGN, NOSTRIN, ITGAV, NDUFS1, EEF1B2, ABCA12, MRPL44, SERPINE2, CUL3, TRIP12, FBXO36, SP100, ENSG00000237126, USP40, AGAP1-IT1, UBE2F, UBE2F-SCLY, HDAC4, HDAC4-AS1, SF3A3P1, MAVS, ENSG00000280229, ID1, MYH7B, GSS,
NDRG3, DNTTIP1, WFDC3, ZMYND8, SULF2, CEBPB, NFATC2, LINC01524, ENSG00000234703, LINC01671, NDUFV3, ZDHHC8, ZNRF3, EIF4ENIF1, AL096701.4, LOC124905134, DPH3, OXNAD1, UBE2E1, ENSG00000288926, MLH1, EPM2AIP1, ENSG00000290046, XYLB, RPL18AP7,
GORASP1, TTC21A, SLC25A38, AC104850.2, CCDC13, HIGD1A, ENSG00000280571, NBEAL2, MIR1226, DCP1A, APPL1, KBTBD8, AC020655.1, RN7SL418P, LINC00870, EPHA3, RIOX2, NIT2, CSP2, AC063944.3, DZIP3, C3orf52, GOLGB1, ENSG00000288868, MIX23,
FAM162A, H1-10, IFT122, STAG1, STAG1-DT, ENSG00000289885, SMC4, RFC4, LRRC15, DLG1, ZNF721, HTT-AS, ENSG00000237170, ENSG00000245468, USP46-DT, CCNG2, PRKG2, ENOPH1, CCSER1, MTTP, RN7SL335P, DCTD, DNAH5, ENSG00000248337, RAI14,
NADK2, ENSG00000289196, CCL28, LOC105378979, MARCHF3, PPP2CA, ENSG00000270177, ENSG00000272772, SMAD5, ARHGAP26, ARHGEF37, SYNPO, FAXDC2, AC010476.2, UIMC1, FGFR4, MGAT4B, ENSG00000272277, ENSG00000260455, H2AC7, H2BC7, ENSG00000282988, H3C6, LINC01276, KIAA1586,
ENSG00000227706, AL713998.4, CEP162, FBXL4, TUBE1, FAM229B, DSE, RNF146, HBS1L, LOC124901405, TNFAIP3, ENSG00000237499, HIVEP2, ZC3H12D, RAET1K, AL031773.1, AL627422.2, TBP, NUDT1, MRM2, ENSG00000286192, LOC107986760, C1GALT1, ENSG00000233108, GARS1,
CDK13, ENSG00000259826, FIGNL1, ENSG00000290114, GRB10, CRCP, CLDN3, PMS2P3, DBF4, SLC25A40, PDAP1, BUD31, ENSG00000232445, MIR5090, FBXL13, ARMC10, DNAJC2, LINC02577, ENSG00000226965, ARF5, ENSG00000289434, RNA5SP243, LOC105375501, ENSG00000290319, KLHDC10,
TAS2R40, AC073342.2, ZNF212, ZNF862, ABCF2, ABCF2-H2BK1, DYNC2I1, INTS10, SORBS3, AC105046.2, MRPL15, AC084082.1, GDAP1, ENSG00000253760, POP1, RIDA, LINC02845, AP003550.1, ENSG00000245330, MTBP, MRPL13, TRIB1, LY6S-AS1, CYC1, RPL8,
MIR6850, COMMD5, RCL1, RPS6, ENSG00000287551, FRG1HP, PRSS47P, FAM120A, FAM120AOS, ERCC6L2-AS1, ERCC6L2, ENSG00000234323, EPB41L4B, RAB14, ZBTB26, PPP6C, NTMT1, WDR5, ENSG00000273249, PPP1R26, UAP1L1, MAN1B1, MAN1B1-DT, ENSG00000159247, SH3KBP1,
ENSG00000249467, FTSJ1, IQSEC2, ABCB7, MTMR1, RPL10, HES4, ACAP3, ATAD3A, VAMP3, AL139424.3, UBIAD1, RNU1-1, PAX7, ENSG00000289402, SLC9A1, YTHDF2, PUM1, TRIM62, STK40, UQCRH, ENSG00000290013, CACHD1, DIPK1A, ENSG00000224093,
FRRS1, AGL, DBT, PHGDH, PEX11B, GNRHR2, ENSG00000287978, H2AC20, MCL1, SNX27, DENND4B, ENSG00000289935, ASH1L, DAP3, YY1AP1, UCK2, LINC01686, NAV1, RNA5SP74, ELK4, ATF3, LINC02817, DUSP10, MIA3, PYCR2,
ENSG00000255835, IRF2BP2, AKR1E2, RN7SKP37, SELENOOLP, PDSS1, ENSG00000279212, ENSG00000230869, ENSG00000279822, ADO, AIFM2, PSAP, TMEM254, ENSG00000230091, NUTM2A-AS1, LINC00863, MMS19, PI4K2A, NFKB2, ENSG00000232728, ENSG00000233547, ATE1, ENSG00000226864, C10orf88, AL731577.2,
STIM1, TMEM9B, ENSG00000254860, RNF141, IRAG1-AS1, ENSG00000255400, PARVA, TMEM86A, ANO3, LIN7C, BDNF-AS, MPPED2, NAT10, LINC02704, WARS1P1, OR4D11, CYB561A3, MIR1908, INCENP, ASRGL1, AP003306.2, LGALS12, CDK2AP2, ENSG00000289343, ENSG00000238048,
POLD3, MIR708, TMEM126A, ENSG00000279454, YAP1-DT, EXPH5, LINC02703, KMT2A, ENSG00000289124, SNX19, ENSG00000271500, PTMS, CCDC91, AC022364.1, ENSG00000276058, RPLP2P4, RHEBL1, SLC4A8, NR4A1, KRT3, PAN2, LRIG3-DT, MON2, ENSG00000290896, YEATS4,
FAABTP, CAPS2, PHLDA1, ZDHHC17, POC1B-GALNT4, UBE2N, SLC25A3, HCFC2, MVK, MMAB, AC084018.2, ENSG00000257097, RSRC2, ABCB9, MPHOSPH9, MTRFR, UBC, EP400, ZNF26, ENSG00000237637, N4BP2L2, NBEA, AL139801.1, SETDB2, HNRNPA1P29,
TEP1, THTPA, DCAF11, ENSG00000151327, MIA2-AS1, PRPF39, PRPF39-DT, RN7SL1, AL627171.1, DMAC2L, ENSG00000234911, AL121820.2, ACOT6, MIDEAS, CCDC197, XRCC3, IGHV4-80, EMC4, RMDN3, NDUFAF1, CEP152, ENSG00000259700, ENSG00000278513, RAB8B, APH1B,
SNORA24B, ARIH1, ENSG00000261423, RPP25, LOC101929408, TBC1D2B, ENSG00000291212, AC084855.1, TM2D3, ENSG00000289028, POLR3K, SNRNP25, METRN, RPUSD1, CHTF18, ENSG00000255513, RPS2, ENSG00000255198, SNORA78, TRAF7, SNORD60, SNHG19, ENSG00000281010, PAM16, UBN1,
ZC3H7A, BFAR, ENSG00000260430, LOC112268176, SCNN1G, ZNF771, PHKG2, ARMC5, HERPUD1, PSME3IP1, NUTF2, NRN1L, ENSG00000261884, DUS2, DDX28, DDX19B, LOC102723786, MAF, ENSG00000261235, MEAK7, LINC02139, C16orf95, C16orf95-DT, GALNS, TRAPPC2L,
AC099684.3, TSR1, ENSG00000289388, RAP1GAP2, MINK1, RPL7AP64, PHF23, MFSD6L, ZNF286A, ENSG00000255104, ENSG00000260328, AKAP10, AC010761.2, TRAF4, TP53I13, ENSG00000290082, PEX12, GSDMA, CNP, HSD17B1, WNK4, ACBD4, SNX11, SNF8, ENSG00000289021,
SLC35B1, AC015795.1, COIL, RNVU1-34, ERN1, SNHG16, AC015802.4, ARHGDIA, YES1, AP000894.4, DLGAP1-AS6, LOC124900409, RAB31, RPRD1A, TCF4-AS1, PHLPP1, UBXN6, INSR, FBXL12, S1PR2, ENSG00000167807, FDX2, SWSAP1, HOOK2, RAD23A,
AC011446.3, ENSG00000266913, ADGRE5, ENSG00000288618, RAB8A, SMIM7, HAUS8, MYO9B, COPE, ENSG00000213999, ZNF254, AC092279.1, SERTAD3, HNRNPUL1, DNAJC19P2, TMEM143, AP2A1, ZNF628, ENSG00000269859, ZNF581, ZNF583, ZNF419, ENSG00000268107, ZNF324, ROCK2,
LINC00570, KCNS3, SDC1, DNAJC27, DNAJC27-AS1, ENSG00000187536, PPP1CB, LOC100505774, SRBD1, ENSG00000228481, VRK2, AC068193.1, B3GNT2, UGP2, AFTPH, ENSG00000260101, GMCL1, TIMCC, AC022201.2, DYSF, AUP1, HTRA2, CD8A, TMEM131, TBC1D8,
TBC1D8-AS1, ENSG00000291125, UGGT1, ENSG00000289982, CCDC74B, LINC03124, CDCA7, STAT1, HECW2-AS1, COQ10B, FASTKD2, MDH1B, XRCC5, AC073321.1, MIR375, CFAP65-AS1, SP140L, MAB21L4, HDLBP, ZCCHC3, CDC25B, ZNF133, TM9SF4, FER1L4, RBM39,
PFDN4, VAPB, MTG2, ENSG00000289537, DNAJC28, AATBC, CFAP410, AP001062.2, PEX26, AC016027.1, ENSG00000288683, PPIL2, DRG1, ANKRD54, CBY1, FAM227A, SACK1F, TNRC6B, CR559946.2, TADA3, ARPC4, LINC00606, NUP210, ENSG00000224039, STT3B,
MYRIP, POMGNT2, DHX30, IP6K1, ACTL11P, MST1R, AC105935.1, TMEM115, ENSG00000280003, ACTR8, LRIG1, HMGB1P36, PCNP, CD47, IFT57, CIP2A, SEC22A, ENSG00000289641, ENSG00000290035, ENSG00000244065, CNBP, LOC105374101, MARK2P19, MBD4, GK5,
CP, PHC3, EIF4G1, ENSG00000289971, DLG1-AS1, AC128709.1, AC024560.1, MAEA, TMEM128, ENSG00000289032, BLOC1S4, ENSG00000290015, AC093689.1, CEP135, SRP72, ENSG00000289393, NEUROG2-AS1, PLK4, ENSG00000288785, SMAD1-AS2, GALNT7, AC116616.1, SDHA, ENSG00000286001, ZDHHC11B,
LOC124906471, AC022113.1, TTC23L, TTC23L-AS1, SKP2, LMBRD2, GDNF, RICTOR, ENSG00000177738, HMGCS1, PELO-AS1, IL6ST-DT, ELOVL7, RNU6-724P, MRPS27, FAM169A, ZBED3-AS1, ENSG00000251675, ATG10, TMEM161B, TMEM161B-DT, TRIM36, MIR4460, FNIP1, ENSG00000273217,
GDF9, UQCRQ, AC010307.3, MIR3661, ENSG00000287067, AC106791.2, MIR5197, AC008663.1, CPLX2, ENSG00000285219, TMEM14B, TMEM14B-DT, ENSG00000272162, H2BC4, ENSG00000291336, PPP1R11, HCG27, AL662844.4, RPL10A, C6orf89, USP49, SENP6, IRAK1BP1, HMGN3-AS1, TENT5A,
ENSG00000271793, CNR1, ENSG00000276620, FYN, FYN-DT, HS3ST5, MAN1A1, AL078600.1, ENSG00000285691, CCN2, STX7, FUCA2, KATNA1, WTAP, TMEM184A, CHST12, USP42, TMEM106B, VWDE, SCIN, FASTKD4, C7orf57, RNF138P2, LINC03006, ENSG00000290090,
GTF2IRD1P1, ENSG00000219807, MCM7, AP4M1, CAV1, CEP41, PIP, ZYX, TPK1, ENSG00000254367, AC022784.2, TDH-AS1, AC105046.1, GPAT4, ENSG00000253133, ANK1, CASC9, CHMP4C, AC011773.1, ENSG00000261437, ESRP1, SPAG1, ATP6V1C1, DENND3-AS1, ASTILCS,
HSF1, BOP1, PPP1R16A, C8orf33, RN7SKP114, LINC01504, HNRNPK, CKS2, AL162585.1, GALNT12, LOC124902229, TMEM38B, AL512649.2, KLF4, PTBP3, LHX2, RABEPK, SLC2A8, TOR2A, GOLGA2, SWI5, GPRACR, SEC16A, AGPAT2, LCN8,
MAMDC4, SLC34A3, ENSG00000283411, CCDC120, XKRX, DANT2, C1GALT1C1, ENSG00000228089, ZNF185, PLXNB3, SKI, AL008733.1, LRRC47, ENSG00000237436, MAD2L2, SH2D5, AL663074.1, ENSG00000232298, AL512408.1, SRSF4, RBBP4, NCDN, KIAA0319L, PSMB2, INPP5B,
ZMYND12, PPCS, YBX1, ENSG00000285728, CFAP144, RNU5D-1, PRDX1, JUN, ATG4C, ITGB3BP, EFCAB7, AK4, GNG12-AS1, SRSF11, LMO4, ENSG00000289544, MAGI3, SIKE1, NBPF17P, AC241644.1, S100A13, GATAD2B, LOC101928059, SLC50A1, DPM3,
THBS3-AS1, MIR92B, MTX1, ENTREP3, MRPL24, KCNJ9, MGST3, PRRC2C, METTL13, ENSG00000270084, RC3H1, RC3H1-DT, MRPS14, LOC124904471, TPR, ODR4, GLRX2, NEK7, ENSG00000232296, LAMB3, SPATA17, DNAH14, ENAH, TMEM63A, LINC01703,
GUK1, COA6, COA6-AS1, FH, EPC1-AS1, LINC02623, PRKG1, FAM241B, DNAJB12, DNAJC9, DNAJC9-AS1, NUTM2B-AS1, GHITM, AL844892.2, RN7SL78P, LIPA, CCNJ, CNNM2, NHLRC2, DCLRE1A, ADRB1, BUB3, ENSG00000289280, CTBP2, STK32C,
TOLLIP-DT, SLC67A1, MIR4687, EIF3M, ACCS, MIR5582, FNBP4, VPS37C, TMEM138, LRRC10B, MIR4488, AP002793.1, B3GAT3, WDR74, CHRM1, NAA40, STIP1, ENSG00000289486, CAPN1, RELA, RELA-DT, BBS1, MIR3163, CCND1, LTO1,
CTTN, SERPINH1, PAK1, USP35, KCTD21, PCF11, RN7SKP115, MSANTD4, BUD13, BUD13-DT, SIDT2, DCPS, RPL34P21, RAD52, ENSG00000256030, VAMP1, APOLD1, RPL37AP9, HTR7P1, PPFIBP1, AC009511.2, AC012150.1, ENSG00000255760, CCDC184, CCNT1,
TUBA1C, ENSG00000258101, SMARCD1, TMT1A, ENSG00000289695, ORMDL2, SARNP, CS, ENSG00000257303, CDK4, RXYLT1, NUP107, LOC100507250, RAB3IP, PTPRB, TBC1D15, KRR1, NAP1L1, LOC124903074, TMCC3, PARPBP, TCP11L2, ENSG00000286220, TMEM116, DDX54,
RITA1, RBM19, AC079384.1, RNFT2, KSR2, LINC02418, ENSG00000233851, KATNAL1, ELF1, AL162713.2, ENSG00000280060, TPT1, DHRS12, ENSG00000231856, FBXL3, MYCBP2-AS1, SLITRK6, POGLUT2, BIVM-ERCC5, CUL4A, GRTP1, SUPT16H, LOC107984643, ENSG00000259132, JPH4,
ARHGAP5, L2HGDH, DDHD1-DT, CDKN3, KTN1, HIF1A, SGPP1, AL161756.1, PAPLN, POMT2, SEL1L, RPS6KA5, ENSG00000259140, ENSG00000258982, ENSG00000225746, IGHD1-14, IGHV3-16, CDIN1, TSLIG3B, THBS1, CCDC9B, IVD, PLA2G4F, AFG2B, BLOC1S6,
AC090970.2, MYO5C, RPS27L, SLC24A1, INTS14, FDPSP9, BLM, CRTC3-AS1, HDDC3, LINC02251, LOC105371022, ALDH1A3-AS1, TARS3, HBZP1, DECR2, TPSG1, TELO2, MAPK8IP3, ZNF598, LOC101929566, TRIDDENT, ROGDI, GLYR1, HAPSTR1, TMC5,
KNOP1, ABCA15P, PLK1, KDM8, ZG16, TBC1D10B, AC026471.1, MT1A, NUP93-DT, ENSG00000259844, FBXL9P, TMEM208, ATP6V0D1, ATP6V0D1-DT, CENPT, EDC4, NFAT5, MIR1538, ENSG00000262140, ZNF821, AC025287.2, HSBP1, CDH13-AS2, ENSG00000288849, AC138512.1,
ENSG00000224888, TIMM22, SMG6, SLC13A5, ELP5, CTDNEP1, CLDN7, PLSCR3, ZBTB4, ENSG00000264772, DNAH2, GLP2R, SLFN11, BECN1, MIR6781, HEXIM1, AC142472.1, MIR10A, DLX4, CACNA1G, METTL2A, LIMD2, ENSG00000289957, COG1, EIF4A3
